actin filament severing activity
Candida albicans SC5314, Gene Ontology annotations

Binding to an actin subunit and promoting its dissociation from an actin filament by a local change in actin subunit conformation and orientation, and severing of filaments.

Identifier: GO:0003789
Synonyms: actin depolymerizing activity
Parent terms: is a protein-containing complex destabilizing activity
Aspect: molecular function
Evidence codes: IEA electronic annotation

Genes annotated directly (1):
- COF1 (cofilin): enables, IEA
